Organism: Mus musculus
Source: Gene Ontology annotations
Aspect: cellular component
Evidence codes: IBA biological aspect of ancestor; IEA electronic annotation; ISO sequence orthology

Genes annotated directly (5):
- Phkg2: part of, IEA; IBA; ISO
- Phkg1: part of, IEA; IBA; ISO
- Phka1: part of, IBA; ISO; IEA
- Phkb: part of, IBA; ISO
- Phka2: part of, IBA; ISO; IEA

GO term: phosphorylase kinase complex
An enzyme complex that catalyzes the phosphorylation of phosphorylase b to form phosphorylase a.
Identifier: GO:0005964
Parent terms: is a serine/threonine protein kinase complex; part of cytoplasm
